Organism: Homo sapiens
Source: ChEA3 tissue library, prostate
Content: genes co-expressed with the factor in samples of this tissue

Co-expressed genes (300):
ZNF667 CTD-2245F17.3 ZNF844 ZNF347 ZNF568 ZNF506 ZNF321P ZNF431 ZNF470 GPALPP1 ZFP14 ATP6V0A2 ZNF790 ZNF606 ZNF611 DPY19L3 ZNF555 TBCK ZNF429 ZNF793 ZNF264 AP3B2 ZNF850 ZNF382 OLA1P3
ZNF493 SBF2 AGO3 EFCAB6 ZNF773 SCAI BMPR1A CTD-2554C21.2 POU5F2 ASPA FBXL20 MAPKAPK5 RP5-1000K24.2 ZNF320 UTY ZNF141 ZNF439 TET2 ZNF426 NIBAN3 SPATA6L ZNF528 CDKL5 ZNF549 ZNF430
ZNF268 KLF8 USP6NL HOOK3 SHC4 ZNF43 AP4S1 CCDC30 ZNF570 TMEM106B ZNF891 ZNF665 GARRE1 ZNF383 LIN28A KLHL6 ZNF233 ZNF283 C12orf76 SLC35A3 TCAF2 ZBTB25 ZNF333 INO80D NPHP3
MYO9A AK9 NHLRC2 SMAD2 MBD5 EPC1 LRCH3 CARD8 TEX9 PCDHA4 ZNF8 FAM221A RSPH3 ACTR3C ZNF26 C8orf34 PDE6A RPS6KA5 IRGQ C4orf36 HELB ZNF880 TYW5 SANBR RABGAP1L
ABRAXAS1 FAM47E ATCAY SAG ZNF552 TTC34 ZNF626 MDM4 ZNF280D GTF2IP7 KIR3DX1 ZNF587 INTS6 ZNF621 AFF1 THAP6 C5AR2 IGFL4 TAF8 REL ZNF826P SLFN12L PLEKHA5 DELEC1 ODF2L
KIAA2012 SZT2 SLC35E3 ZNF225 WHAMMP3 RAB3IP MCF2L2 FAM227A PGBD4 RP11-307A17.2 LRRC57 USF3 ZNF649 N4BP2 ZNF841 ZBTB8B ZNF200 TPH2 POC1B PATJ SLC60A2 SLC1A6 ZNF292 PLA2G4C FGF13
KRABD5 CA5A AL023806.1 RUFY2 MTMR10 ITK RASGRP3 CENPC ZNF85 MTO1 NBPF9 ATAD2B RP11-455G16.1 ZNF226 TIGD1 LRRC74B LRMDA TMEM192 GABPB2 ICA1L RP11-386I23.1 ZNF562 ZNF585A KLRD1 ZNF234
MAGI2 ZNF587B CECR2 NPAP1 B4GALNT2 USP34 ZNF224 ZNF829 PCDHGA8 ZNF577 TCTN1 CCDC186 SMG1 EYS ALG11 CCDC122 ABCA9 SSBP2 ZNF445 HINFP CTCFL TOGARAM2 ASH1L ZSCAN30 CA5B
ZNF713 ZDHHC15 ZNF660 MACF1 DDI2 USP33 FRK SLC25A16 ZNF471 ZC3H11D ZNF708 ZNF329 TAB3 FAM241A CRYBB2P1 CACNG8 RP11-226E21.4 CCDC125 HYKK GPR155 RP11-153M7.3 IL12RB1 LCLAT1 ZNF529 GALR1
RC3H1 MTRFR ZBTB8A ZNF675 ZNF91 CHRM5 CCSER1 TUT4 CFLAR PAPOLG ZNF432 RPAP2 GIPR WDPCP TRMT9B PCDHGA6 DMAC2L ZNF670-ZNF695 EPB41L4A SMAD4 KYNU PTCHD1 HLA-DQA1 GCC2 MIPOL1
IGSF6 TCF23 NOTCH2NLA ZNF37BP RP11-10O17.1 RP11-484L7.2 NOPCHAP1 HTN1 ARIH1 NOS1 CACNB4 BLTP1 RGPD5 TMEM266 ZNF776 KIAA1328 ABCA6 DPY19L2P2 AMN1 BAZ2B NFAT5 CRYZL1 SHPRH CHD9 KCNA7
ZNF814 ZNF66 XKR4 WDR31 CCL28 ARHGAP12 SLC14A2 TSPAN10 SULT1C5P TRIM33 ZCCHC8 CAPS2 UGGT2 MRTFB HCAR1 HSD17B2 KPNA5 TMEM106A DRC8 ZNF440 PLEKHM3 ACSM2A ZNF407 NAPG VPS13C

Transcription factor: ZNF677 (zinc finger protein 677)
